Organism: Homo sapiens
Source: ChEA3, ARCHS4 co-expression library
Content: the 300 genes whose expression follows the factor's most closely across public RNA-seq samples

Co-expressed genes (300):
OAS2, TAP1, OAS3, MX1, SAMD9L, EPSTI1, OAS1, TAP2, GBP1, PARP14, IFIH1, IFI44L, GBP4, HLA-A, APOL3, TRIM22, TRANK1, GBP5, LAP3, SLFN5, IFIT3, APOL6, ADAR, LCP1, HELZ2,
IFI6, PARP10, MX2, IFI44, RNF213, DDX60, TRIM25, HAPLN3, PARP12, IFI35, STAT2, TNFSF10, CMPK2, WARS1, ZNFX1, LY75, EIF2AK2, GBP2, DTX3L, HLA-B, IRF9, ERAP1, IRF7, PARP9, ISY1-RAB43,
GIMAP6, WIPF1, CD53, CMTR1, ANXA6, UBE2L6, CD48, PI4K2B, IFI16, MVP, USP18, SAMD9, IRF1, DDX60L, STAT6, ARHGAP30, LY6E, JADE2, IRF2, ETS1, ACTR2, GIMAP8, FNBP1, MYO1G, HLA-E,
BTN3A3, LGALS9, PML, GIMAP1-GIMAP5, DOCK2, CD80, CSK, CYTH1, KLF13, RSAD2, HCLS1, NFKB2, IKZF1, TNFRSF14, GIMAP4, B2M, BTN3A1, XAF1, MSN, ACTR3, GVINP1, TNIP1, RFTN1, MDFIC, NLRC5,
CYTIP, P2RY10, RAC2, PTPRC, DOCK8, PSMB8, ERAP2, PTK2B, ELF4, CCR7, CD274, SP110, STAT3, CXCL11, PIK3CD, GIMAP5, PSMB9, CXCL10, DOCK10, NECAP2, LNPEP, N4BP1, CD247, FAS, IFIT1,
TRAF1, MBD2, BST2, TRAFD1, CORO1A, MCL1, PPP1R18, SP100, TRIM14, SUN2, LPXN, HERC6, CTSS, PTPN6, OGFR, APH1A, GPR15, RASSF5, SBNO2, MSL3, PPP1R16B, PSME1, IQGAP1, RAB35, LYN,
LBH, IL16, SASH3, IL10RA, IKZF2, LSP1, TRIM21, LRP10, SZRD1, ISG20, CYLD, PIM2, TBC1D2B, TRAF3, PSME2, KIAA0040, SMCR8, STK10, CYBB, RAPGEF1, MGAT1, TLR8, MYD88, TYMP, HLA-C,
SQOR, SP140, MOB3A, DHX58, WDR1, NMI, CARD11, LCP2, MBNL1, LAPTM5, UBE2Z, TPT1, SMCHD1, SECTM1, ATP10A, RPS6KA1, TLN1, ISG15, GSDMD, UHMK1, BIRC3, CASP1, FGL2, NUB1, HERC5,
ADGRE5, SAMHD1, CCR5, AKNA, BCL2, S1PR4, SEMA7A, KHNYN, NR3C1, IGF2R, RASSF3, KDM2A, ATP11B, IRF5, RASAL3, XRN1, NCKAP1L, ARHGAP45, RAB43, ITGAL, SH3BP1, ARAP1, PLEKHO2, BAK1, SELL,
PLSCR1, MKNK2, NCF1C, NCF2, IFIT2, PSMB10, GMIP, PSD4, IL2RG, JAK2, FCMR, UNC93B1, CCR1, CD28, ITGA4, GPSM3, TLR1, PTPRJ, IRF4, UBA7, GBP3, ZDHHC5, TRAM1, WDR82, SMAP2,
MPEG1, GNAI2, IDO1, TNFRSF8, VASP, PTPRCAP, TYK2, TRIP12, TDRD7, IL2RB, MYO9B, NCF1, EHBP1L1, STK4, RNF19B, ADCY7, BATF2, RNF31, GRK2, CD40, IL4I1, IL7R, ARHGEF1, FCER2, APOBEC3A,
ANXA11, EDEM1, ANKRD33B, TNFRSF1B, TBC1D10C, GRAP, CAB39, NADK, IFIT5, TMEM123, CASP4, ITK, RELB, WAS, RBCK1, NIBAN1, PRKCD, NUCB1, APOL1, FYB1, FMNL1, MYH9, CHPF2, LAMP3, EHD1

Transcription factor: STAT1 (signal transducer and activator of transcription 1)
